autosomal recessive limb-girdle muscular dystrophy type 2A
Homo sapiens, GenCC gene-disease validity submissions

Identifier: MONDO:0009675

Genes (1):
- CAPN3 (calpain 3): strong (autosomal recessive, Labcorp Genetics (formerly Invitae)) PMID:10330340 PMID:15689361; definitive (autosomal recessive, Myriad Women's Health); supportive (autosomal recessive, Orphanet) PMID:20301582; definitive (autosomal recessive, Natera)
